# positive regulation of transport

Organism: Canis lupus familiaris
Source: Gene Ontology annotations
Aspect: biological process
Further genes annotated only to more specific terms: 371
Evidence codes: IEA electronic annotation

Any process that activates or increases the frequency, rate or extent of the directed movement of substances (such as macromolecules, small molecules, ions) into, out of or within a cell, or between cells, by means of some agent such as a transporter or pore.

Genes annotated directly: involved in, IEA (9):
- APPL1 (adaptor protein, phosphotyrosine interacting with PH domain and leucine zipper 1)
- CACNA1D (calcium voltage-gated channel subunit alpha1 D)
- GPER1 (G protein-coupled estrogen receptor 1)
- HIP1R (huntingtin interacting protein 1 related)
- IRS2 (insulin receptor substrate 2)
- KCNN4 (potassium calcium-activated channel subfamily N member 4)
- LRP1 (LDL receptor related protein 1)
- RUFY4 (RUN and FYVE domain containing 4)
- SYT7 (synaptotagmin 7)

Identifier: GO:0051050
Synonyms: up regulation of transport; up-regulation of transport; upregulation of transport
Parent terms: is a positive regulation of biological process; is a regulation of transport
Regulates: positively regulates transport
Child terms with annotated genes: positive regulation of vesicle fusion (14); positive regulation of nucleobase-containing compound transport (3); positive regulation of lipid transport (35); positive regulation of intracellular transport (73); positive regulation of transporter activity (2); positive regulation of organic acid transport (10); positive regulation of transmembrane transport (66); positive regulation of monoatomic ion transport (60); positive regulation of endocytosis (85); positive regulation of secretion (113); positive regulation of protein transport (106); positive regulation of neurotransmitter transport (5); positive regulation of amine transport (5); positive regulation of transport across blood-brain barrier (1); positive regulation of mitochondrial outer membrane permeabilization involved in apoptotic signaling pathway (5); positive regulation of synaptic vesicle transport (1); positive regulation of synaptic vesicle recycling (3); positive regulation of intralumenal vesicle formation (1); positive regulation of synaptic vesicle clustering (2); positive regulation of renal water transport (1)
